Gene set: AC1L1KON CTD 00000061
Species: Homo sapiens
Database: Enrichr library DSigDB
Set type: genes related to a drug: targets, kinase assay hits, perturbation signatures and literature links
Resource: http://tanlab.ucdenver.edu/DSigDB/DSigDBv1.0/

Genes (27):
BIRC3, CASP3, CASP7, CD80, CD86, CGB3, CXCL8, DUSP1, EZH2, HSPA1A, ICAM1, IL12A, IL12B, JAK2, KLF5, MAPK14, NOD1, NR3C1, PARP1, S1PR3, S1PR4, STK33, SUV39H1, TAC1, TDP1,
TNF, XIAP
